Organism: Homo sapiens
Source: Orphanet rare diseases and associated genes

Associated genes (1):
- MYO5A (myosin VA): disease-causing germline mutation(s)

Disease: Griscelli syndrome type 1
Identifier: ORPHA:79476
Parent terms: is a Griscelli syndrome; is a Brain inflammatory disease
